Organism: Drosophila melanogaster
Source: FlyEnrichr library GO Biological Process GeneRIF Predicted zscore
Set type: genes predicted for the term from their co-expression with genes already linked to it

Genes (33):
Chro, Cpsf100, Prp40, pea, asl, dUTPase, aurB, Cbp80, His2Av, pnut, wls, Apc2, atms, Hpf1, HDAC3, Bub3, Hel25E, Sce, MRG15, Snr1, Cdk1, polo, egg, pont, Caf1-55,
gammaTub23C, Incenp, pzg, Uba2, HDAC1, CoRest, pch2, Ada3

Set: retinal cell programmed cell death (GO:0046666)
